Organism: Homo sapiens
Source: ChEA3, ENCODE ChIP-seq library
Content: genes bound by the factor in one ENCODE ChIP-seq experiment

Putative targets (643):
MATCAP1, CACNG3, MYO1A, PTP4A1, ABCC8, MOGAT1, TSPAN4, VSTM2A, RTN2, OR1E1, NMS, LRP11, CALCOCO2, TLCD3B, KCNH8, MIR1257, AGAP2-AS1, VSIG10L, CNTNAP5, LHFPL4, RAB41, DHRS13, PMAIP1, MGAT5B, ANKHD1-EIF4EBP3,
OR4X2, ACAN, TIGD1, PPFIA3, CASD1, SNTG1, SPAG9, SNORD88A, QSOX2, FGF18, ASPHD1, SEC11C, NIM1K, RPL13, CELSR3, CEMIP, PSD, RPS27L, MMP24, NEUROD4, STMN2, RORC, DENND1A, GFI1B, CA10,
CLEC10A, SAP30, CELF4, MARCHF4, SYP, FLOT2, CTXN2, AMER3, NLRP6, LHX3, RIC1, OR1E2, ZNF326, SCAP, COQ6, CITED2, ABHD2, HRH3, SYNDIG1L, LHFPL5, REST, MIR1224, RESP18, UCN, TMEM170B,
TRIM9, SLITRK1, SVOP, PRG3, DPH2, SRA1, MIR124-3, RGS17, PHF21B, MALAT1, RAB11FIP4, DLGAP3, TKT, HS3ST2, PDE6D, OLFM3, SLC6A5, NR6A1, PAXBP1-AS1, SCRT1, RUNDC3A, CNRIP1, GNG4, SEZ6, TMEM145,
CREG2, H1-4, HNF1A, SPINT3, ZNF79, ZNF579, TBC1D30, MIR4523, KCNV1, RIMS2, GPS2, HES3, FSTL4, EIF4E2, MAPK7, GUCY1A2, TRAF4, SYN1, UBE2D1, PTPRR, SLC1A4, ADO, SLC8A2, RABGAP1, GRM1,
CACNA1B, MPHOSPH10, GABRA1, CDK5R1, CYB5R4, COQ2, MYLIP, B9D1, PPM1E, FBLL1, ELAVL2, LRIT2, DRD3, WDR17, OPTC, ANK1, PRSS45P, MIR137, CNNM1, CDKN2B, DNMT3A, CALB1, GLRA2, KRABD1, PDZD2,
SST, MICU1, CACNG4, RELL2, PBX3, PENK, DEFA4, UNKL, DAPK3, MEX3B, NPPB, TTC39B, CEACAM5, TMEM121B, AP3B2, CNTN1, ZSWIM5, CPLX2, MIR1253, KCNC2, ZHX1, OPRM1, PEX5L, OSTM1, STXBP5L,
AGO1, SLC39A3, MDM2, PERP, FMO4, SCN1A, TRMT61A, YIF1A, DYNLL2, EML2, RAB37, RNF213, ENOX1, FAM234B, TMEM131L, ST8SIA3, STMN3, SRRM4, TAOK1, PPM1L, LINC00485, NSG2, FBXL15, MIR1179, CHRNA2,
SEPHS1, GABPB1-IT1, CADPS, CLVS1, LIN28A, GABARAPL2, HES1, PAQR4, PHF14, IL17F, SNORD88B, KCNB1, BSX, TMEM151B, FOXK1, CBLB, GJD2, TMEM229A, KCNJ6, EXOSC3, NMNAT2, SCG2, NYAP2, KCNC1, KRT10,
NAT9, UNC80, GAD1, CPLX3, PTPRO, GRID1, GPRC5A, PPME1, DDX59, OR2Z1, KCNK3, SYNJ1, GRIA2, MAPK8IP1, MIR139, MAPK8IP2, SEZ6L, GEMIN8P4, DIRAS1, TMED2, EPHA10, GABRD, RIMKLA, VTRNA1-1, SIX6,
GSX1, FERD3L, AGPAT5, SPIRE2, NME1-NME2, CPLX1, POU3F1, SNRNP27, BEX1, KCNK12, SLC17A6, TRMT5, SNORD68, PODXL2, TMEM198, PDE2A, PHLDA3, RBM45, MLLT11, IL9, JAK1, ANKRD29, MRS2, RXFP3, NCDN,
SLC25A13, PTPRN, MIR4669, SYT5, ROBO3, LHX1, MADD, GRIN1, GPR158, MCEE, SCRT2, ACD, HMGN2, ONECUT2, LRRC24, PTPRT, SFN, HBA2, FIGN, INSM2, GABPB1, PDIA5, SCN8A, NRIP1, CRH,
GNPAT, GHSR, CYP2B6, CASKIN2, HEBP2, NRSN1, HTR5A, VTRNA1-3, GAPVD1, DRD2, CHGA, XKR7, CHAT, CHCHD4, DIABLO, NPAS4, FBXL16, CNGA3, DGCR5, MIR212, SYT4, EPC2, H2BC5, GABRG2, VGF,
NPDC1, XPR1, BARHL1, SLC35G2, MYRIP, ELOVL2, GJA10, TP53I3, GNA13, PRLHR, PLEKHH3, NEFH, PLA2G4C, KRT86, MCU, RGS8, CAMK2N2, SCGN, NAT8B, OTOP3, TMEM43, NEFM, P2RX5-TAX1BP3, CEACAM18, TRIM32,
SLC39A6, SYT14, CACNG2, SERPINA10, CDC42SE1, TFRC, NMBR, HTR1A, TUBB3, VIP, SLC7A14, POU4F3, RAMP2, SF1, CENPB, HNRNPA3, ZNF655, TTLL11, SLC38A12, C2CD4A, ZDHHC22, VSX1, SCAMP5, RPS6KA6, SYT6,
NFE2L2, PLBD2, CRMP1, BEX2, POLR2L, CHPF, ABLIM2, CYB5A, PCDHA13, MARCHF11, FBXO27, MIR133B, CRYBA2, SUV39H2, CHGB, MIR7-3, KRT33A, ZG16B, ELAVL3, TMTC1, TMEM181, ABCB6, BDNF, TRIM4, TMEM40,
CRIP2, GPR35, RIMS1, ADCYAP1, SLC36A4, IPO13, RIC3, PDCD1LG2, PRMT8, LGALS8-AS1, ACSL6, HAUS7, MIR132, PTPRN2, CELF3, PLSCR5, DPYSL4, HCN1, DDX39B, SLC35F1, NDUFA5, INA, SERPINC1, LETMD1, MIR7-3HG,
SEC14L5, CELF6, VSTM2L, GLRA1, DUT, SLC2A4RG, SLC38A6, ZNF688, GRM2, FAM177A1, SCN2A, CDC5L, INHBB, PPFIA4, SNAP25, ACTL6B, TMEM196, MAPK11, DCP1B, TMEM151A, DISP2, DKK3, GADD45A, VWC2L, KCNH6,
KCNS2, P2RX5, FAM78B, PPM1N, ZSCAN4, BRINP1, CST6, DBX1, CARMIL3, TRAF3IP2-AS1, FGF12, BDKRB2, CHKA, PBLD, HDAC3, TMEM179, ZFP64, TNR, NTSR2, MANEAL, SCN3B, RNF19B, HHATL, KIAA0319L, ALK,
GNAO1, MAPK6, GPR6, CARTPT, FCRLB, CUEDC1, L1CAM, RAPGEFL1, SKOR1, DDX1, PYY2, SLC6A6, HRCT1, RNF13, ANKRD22, GOT1, GDAP1L1, TCERG1, TAOK3, MAD2L1, TAAR5, FAM161B, GRM4, GDAP1, ANXA5,
RPRM, FGD2, GOLGA7B, NTPCR, MYT1, DDX25, IKBKG, MIR548AN, HDAC6, RGL4, BICDL1, FAM24A, FMO9P, HCN2, ERVK13-1, HNRNPH3, IL10RB, NME1, GRIN3A, C2CD3, RAB3C, TRIM67, RAB39A, PRUNE2, EIF2S1,
ATP6V1B2, SCHIP1, CEP350, DISP3, PPARGC1A, TIGD3, ANKRD34C, CNTN2, BBC3, UNC13A, NEAT1, POU4F2, PHF12, HBA1, MID1, NRXN1, ATOSA, XKR4, GAD2, TRPC7, GABRB3, ZDHHC8BP, AMIGO2, MIR184, MYT1L,
TPH2, HPCA, BSN-DT, PCDH8, SMPD3, CDK5R2, FSTL5, KCNH7, MIR124-2, ZNF768, PIGH, ATP6V1D, ATP6V0A1, KCNH4, CTNNA2, PHYHIPL, GPRIN1, HPCAL4, SERPINA3, EGR4, YPEL3, CNTNAP2, ECSIT, SLC68A1, NPPA,
NXPH1, CMAS, KLHL35, KMT2A, KCNMA1, ABTB3, CAMKV, CRTC1, RAB28, DNER, CPNE9, KLHL7, ANKHD1, SPTSSB, PCLO, PUS3, VTRNA1-2, LAMB3, CDK19, LAMP5, CBLN1, GABBR2, LIPA, ACVR1, BSN,
BPIFA4P, ELP2, PCSK2, GPR78, ANKRD13B, CIAO2A, SCG3, SLC35F4, APBB1, APLN, RPH3A, SRRM3, TUT1, ANKRD37, SEZ6L2, CPZ, OLFM1, HCN3, TGM5, PCSK1, DPP10, OAZ1, MIR3648-1, MT1DP, CABP1,
PSMB7, REV3L, CDC42EP2, NALF2, SARM1, RAP2B, CHRNB2, COL5A3, TSEN54, CPNE4, OGDHL, PARD6A, AMD1, ZSWIM8, GRIK2, SNX1, CPEB2, GLRA3

Experiment (factor, cell type, genome): REST MCF7 HG19
